# tyrosinemia type III

Organism: Caenorhabditis elegans
Source: Alliance of Genome Resources disease annotations
Evidence codes: IEA electronic annotation

A tyrosinemia that has material basis in deficiency of 4-hydroxyphenylpyruvate dioxygenase disrupting the break down of tyrosine.

Associated genes (1):
- hpd-1 (4-hydroxyphenylpyruvate dioxygenase): implicated via orthology, IEA based on HPD (Hsa), Hpd (Dme), Hpd (Mmu)

Identifier: DOID:0050727
Synonyms: 4 hydroxyphenol pyruvic acid oxidase deficiency disease; 4-hydroxyphenylpyruvate dioxygenase deficiencies; 4-hydroxyphenylpyruvate dioxygenase deficiency; 4 hydroxyphenylpyruvate dioxygenase deficiency disease; 4-hydroxyphenylpyruvic acid oxidase deficiency; hereditary tyrosinemia, type III
Parent terms: is a tyrosinemia
